Gene group: MicroRNA MIR3680 family (MIR3680)
Species: Homo sapiens
Database: HGNC gene groups
Identifier: HGNC group 1874
Parent terms: subgroup of MicroRNAs (MIR)

Members (2):
- MIR3680-2 (microRNA 3680-2)
- MIR3680-1 (microRNA 3680-1)
